# MP_CYCLOPIA

Organism: Mus musculus
Source: MSigDB 2026.2.Mm, Mammalian Phenotype Ontology

a congenital defect characterized by the failure of the embryonic prosencephalon to properly divide the orbits of the eye into two cavities; cyclopia is a rare form of holoprosencephaly that typically presents with a median single eye or a partially divided eye in a single orbit, absent nose, and a proboscis above the eye

Members (15):
Fat1 Pcsk6 Cripto Shh Foxh1 Zic2 Twsg1 Wdr11 Pgap1 Acvr2a Nosip Col2a1 Disp1 Crkl Zeb1

Exact source: MP:0005163
